mast cell activation (GO:0045576)
Homo sapiens, miEAA, GO Annotations indirect mature

microRNAs (4):
hsa-miR-18a-5p hsa-miR-146b-5p hsa-miR-146a-5p hsa-miR-107
